# invasive ductal carcinoma

Organism: Rattus norvegicus
Source: Alliance of Genome Resources disease annotations
Evidence codes: IEA electronic annotation; IEP expression pattern

A breast ductal carcinoma that is characterized by infiltration into the fibrous or fatty tissue of the breast outside of the duct where it originated.

Associated genes (56):
- Abcb1a (ATP binding cassette subfamily B member 1A): implicated via orthology, IEA based on ABCB1 (Hsa)
- Abcb1b (ATP-binding cassette, sub-family B member 1B): implicated via orthology, IEA based on ABCB1 (Hsa)
- Adam28 (ADAM metallopeptidase domain 28): implicated via orthology, IEA based on ADAM28 (Hsa)
- Adgrb1 (adhesion G protein-coupled receptor B1): marker via orthology, IEA based on ADGRB1 (Hsa)
- Ager (advanced glycosylation end product-specific receptor): marker via orthology, IEA based on AGER (Hsa)
- Akt1 (AKT serine/threonine kinase 1): implicated via orthology, IEA based on AKT1 (Hsa)
- Anxa1 (annexin A1): marker via orthology, IEA based on ANXA1 (Hsa)
- Anxa2 (annexin A2): marker via orthology, IEA based on ANXA2 (Hsa)
- Ar (androgen receptor): marker via orthology, IEA based on AR (Hsa)
- Areg (amphiregulin): marker via orthology, IEA based on AREG (Hsa)
- Arpc2 (actin related protein 2/3 complex, subunit 2): marker via orthology, IEA based on ARPC2 (Hsa)
- Aurka (aurora kinase A): marker via orthology, IEA based on AURKA (Hsa)
- Brms1 (BRMS1, transcriptional repressor and anoikis regulator): marker via orthology, IEA based on BRMS1 (Hsa)
- Cav1 (caveolin 1): implicated via orthology, IEA based on CAV1 (Hsa)
- Ccl5 (C-C motif chemokine ligand 5): marker via orthology, IEA based on CCL5 (Hsa)
- Ccnd3 (cyclin D3): marker via orthology, IEA based on CCND3 (Hsa)
- Cd44 (CD44 molecule): marker via orthology, IEA based on CD44 (Hsa)
- Cdkn2a (cyclin-dependent kinase inhibitor 2A): implicated via orthology, IEA based on CDKN2A (Hsa)
- Cdkn2b (cyclin-dependent kinase inhibitor 2B): implicated via orthology, IEA based on CDKN2A (Hsa)
- Clu (clusterin): marker via orthology, IEA based on CLU (Hsa)
- Crkl (CRK like proto-oncogene, adaptor protein): marker via orthology, IEA based on CRKL (Hsa)
- Csnk1e (casein kinase 1, epsilon): implicated via orthology, IEA based on CSNK1E (Hsa)
- Dlg1 (discs large MAGUK scaffold protein 1): implicated via orthology, IEA based on DLG1 (Hsa)
- Ebag9 (estrogen receptor binding site associated antigen 9): marker via orthology, IEA based on EBAG9 (Hsa)
- Ezh2 (enhancer of zeste 2 polycomb repressive complex 2 subunit): marker via orthology, IEA based on EZH2 (Hsa)
- Fgd1 (FYVE, RhoGEF and PH domain containing 1): marker via orthology, IEA based on FGD1 (Hsa)
- Fhit (fragile histidine triad diadenosine triphosphatase): implicated via orthology, IEA based on FHIT (Hsa)
- Foxc1 (forkhead box C1): marker via orthology, IEA based on FOXC1 (Hsa)
- Hif1a (hypoxia inducible factor 1 subunit alpha): marker via orthology, IEA based on HIF1A (Hsa)
- Hoxb7 (homeo box B7): marker via orthology, IEA based on HOXB7 (Hsa)
- Hsd17b1 (hydroxysteroid (17-beta) dehydrogenase 1): marker via orthology, IEA based on HSD17B1 (Hsa)
- Il13 (interleukin 13): marker via orthology, IEA based on IL13 (Hsa)
- Il18 (interleukin 18): marker via orthology, IEA based on IL18 (Hsa)
- Inha (inhibin subunit alpha): marker via orthology, IEA based on INHA (Hsa)
- Jup (junction plakoglobin): marker via orthology, IEA based on JUP (Hsa)
- Kiss1 (KiSS-1 metastasis-suppressor): marker via orthology, IEA based on KISS1 (Hsa)
- Kit (KIT proto-oncogene receptor tyrosine kinase): marker via orthology, IEA based on KIT (Hsa)
- Map2k4 (mitogen activated protein kinase kinase 4): marker via orthology, IEA based on MAP2K4 (Hsa)
- Met (MET proto-oncogene, receptor tyrosine kinase): marker via orthology, IEA based on MET (Hsa)
- Mier3 (MIER family member 3): marker via orthology, IEA based on MIER3 (Hsa)
- Mmp13 (matrix metallopeptidase 13): marker via orthology, IEA based on MMP13 (Hsa)
- Ncoa4 (nuclear receptor coactivator 4): marker via orthology, IEA based on NCOA4 (Hsa)
- Nefl (neurofilament light chain): implicated via orthology, IEA based on NEFL (Hsa)
- Ntrk3 (neurotrophic receptor tyrosine kinase 3): marker via orthology, IEA based on NTRK3 (Hsa)
- Pcna (proliferating cell nuclear antigen): marker via orthology, IEA based on PCNA (Hsa)
- Prkci (protein kinase C, iota): marker via orthology, IEA based on PRKCI (Hsa)
- Rad50 (RAD50 double strand break repair protein): marker via orthology, IEA based on RAD50 (Hsa)
- Runx3 (RUNX family transcription factor 3): implicated via orthology, IEA based on RUNX3 (Hsa)
- Socs1 (suppressor of cytokine signaling 1): marker via orthology, IEA based on SOCS1 (Hsa)
- Socs2 (suppressor of cytokine signaling 2): marker via orthology, IEA based on SOCS2 (Hsa)
- Socs3 (suppressor of cytokine signaling 3): marker via orthology, IEA based on SOCS3 (Hsa)
- Tmbim6 (transmembrane BAX inhibitor motif containing 6): marker, IEP PMID:17054309
- Ubr5 (ubiquitin protein ligase E3 component n-recognin 5): implicated via orthology, IEA based on UBR5 (Hsa)
- Vegfc (vascular endothelial growth factor C): marker via orthology, IEA based on VEGFC (Hsa)
- Wif1 (Wnt inhibitory factor 1): marker via orthology, IEA based on WIF1 (Hsa)
- Xrcc1 (X-ray repair cross complementing 1): implicated via orthology, IEA based on XRCC1 (Hsa)

Identifier: DOID:3008
Synonyms: ductal adenocarcinoma; infiltrating ductal carcinoma of breast; infiltrating duct carcinoma; infiltrating duct carcinoma of breast; infiltrating duct carcinomas; invasive breast ductal carcinoma
Parent terms: is a breast ductal carcinoma
